Organism: Rattus norvegicus
Source: Rat Genome Database Pathway Ontology annotations
Evidence codes: ISO sequence orthology

Genes annotated directly: ISO from SMPDB (19):
- Abat (4-aminobutyrate aminotransferase)
- Acaca (acetyl-CoA carboxylase alpha)
- Acadm (acyl-CoA dehydrogenase medium chain)
- Acat1 (acetyl-CoA acetyltransferase 1)
- Acss1 (acyl-CoA synthetase short-chain family member 1)
- Acss3 (acyl-CoA synthetase short-chain family member 3)
- Aldh6a1 (aldehyde dehydrogenase 6 family, member A1)
- Bckdha (branched chain keto acid dehydrogenase E1 subunit alpha)
- Bckdhb (branched chain keto acid dehydrogenase E1 subunit beta)
- Dbt (dihydrolipoamide branched chain transacylase E2)
- Dld (dihydrolipoamide dehydrogenase)
- Echs1 (enoyl-CoA hydratase, short chain 1)
- Hibch (3-hydroxyisobutyryl-CoA hydrolase)
- Ldhal6b (lactate dehydrogenase A-like 6B)
- Mcee (methylmalonyl CoA epimerase)
- Mlycd (malonyl-CoA decarboxylase)
- Mmut (methylmalonyl-CoA mutase)
- Pcca (propionyl-CoA carboxylase subunit alpha)
- Pccb (propionyl-CoA carboxylase subunit beta)

Pathway: malonic aciduria pathway
A rare inherited metabolic condition due to alterations in the activity of malonyl-CoA decarboxylase.
Identifier: PW:0002289
Synonyms: malonic aciduria disease pathway
Parent terms: is a inborn error of metabolism pathway
